# arm

Organism: Homo sapiens
Source: Harmonizome dataset GeneRIF Biological Term Annotations
Set type: biological term
Association: gene-biological term associations from literature-supported statements describing functions of genes
Measurement: association by literature curation

A human upper limb; especially: the part between the shoulder and the wrist. (BRENDA Tissue and Enzyme Source Ontology, BTO_0001435)

Genes (126):
- AKT1 (AKT serine/threonine kinase 1)
- AMELY (amelogenin Y-linked)
- APC (APC regulator of Wnt signaling pathway)
- APOE (apolipoprotein E)
- ARMCX1 (armadillo repeat containing X-linked 1)
- ARMS2 (age-related maculopathy susceptibility 2)
- ATF4 (activating transcription factor 4)
- ATF6 (activating transcription factor 6)
- ATM (ATM serine/threonine kinase)
- AURKB (aurora kinase B)
- AZF1
- BDNF (brain derived neurotrophic factor)
- BMP2 (bone morphogenetic protein 2)
- BPIFB2 (BPI fold containing family B member 2)
- BPIFB6 (BPI fold containing family B member 6)
- BRCA1 (BRCA1 DNA repair associated)
- BRCA2 (BRCA2 DNA repair associated)
- BUB1 (BUB1 mitotic checkpoint serine/threonine kinase)
- CALR (calreticulin)
- CCNA2 (cyclin A2)
- CD8A (CD8 subunit alpha)
- CDK1 (cyclin dependent kinase 1)
- CDK5 (cyclin dependent kinase 5)
- CDKN2A (cyclin dependent kinase inhibitor 2A)
- CENPS (centromere protein S)
- CERS6 (ceramide synthase 6)
- CFH (complement factor H)
- CHD7 (chromodomain helicase DNA binding protein 7)
- CRYAA (crystallin alpha A)
- CRYBA1 (crystallin beta A1)
- CRYBB1 (crystallin beta B1)
- CTNNBL1 (catenin beta like 1)
- CTNND1 (catenin delta 1)
- CYP1B1 (cytochrome P450 family 1 subfamily B member 1)
- DDIT3 (DNA damage inducible transcript 3)
- DFNA53 (deafness, autosomal dominant 53)
- DKK3 (dickkopf Wnt signaling pathway inhibitor 3)
- DNAAF11 (dynein axonemal assembly factor 11)
- DNAAF19 (dynein axonemal assembly factor 19)
- DNAAF2 (dynein axonemal assembly factor 2)
- DNAAF3 (dynein axonemal assembly factor 3)
- DNAH5 (dynein axonemal heavy chain 5)
- DNAH7 (dynein axonemal heavy chain 7)
- DNAI2 (dynein axonemal intermediate chain 2)
- DPCD (deleted in primary ciliary dyskinesia homolog (mouse))
- DYNLT2 (dynein light chain Tctex-type 2)
- EGFR (epidermal growth factor receptor)
- EIF2A (eukaryotic translation initiation factor 2A)
- EIF2AK3 (eukaryotic translation initiation factor 2 alpha kinase 3)
- EIF4E (eukaryotic translation initiation factor 4E)
- ERCC1 (ERCC excision repair 1, endonuclease non-catalytic subunit)
- ERCC4 (ERCC excision repair 4, endonuclease catalytic subunit)
- ESR1 (estrogen receptor 1)
- ESR2 (estrogen receptor 2)
- FBXW7 (F-box and WD repeat domain containing 7)
- FOXO1 (forkhead box O1)
- GNAS (GNAS complex locus)
- HNRNPD (heterogeneous nuclear ribonucleoprotein D)
- HSD17B8 (hydroxysteroid 17-beta dehydrogenase 8)
- HTR2A (5-hydroxytryptamine receptor 2A)
- HTRA1 (HtrA serine peptidase 1)
- IGF1 (insulin like growth factor 1)
- IL10 (interleukin 10)
- IL17A (interleukin 17A)
- IL6 (interleukin 6)
- IL7 (interleukin 7)
- ITGAL (integrin subunit alpha L)
- JARID2 (jumonji and AT-rich interaction domain containing 2)
- KPNA1 (karyopherin subunit alpha 1)
- L3MBTL4 (L3MBTL histone methyl-lysine binding protein 4)
- LAMC1 (laminin subunit gamma 1)
- LRP1 (LDL receptor related protein 1)
- MDK (midkine)
- MEFV (MEFV innate immunity regulator, pyrin)
- MIR145 (microRNA 145)
- MIR146A (microRNA 146a)
- MMP1 (matrix metallopeptidase 1)
- MMP9 (matrix metallopeptidase 9)
- MPO (myeloperoxidase)
- MSH2 (mutS homolog 2)
- MTHFR (methylenetetrahydrofolate reductase)
- MUC1 (mucin 1, cell surface associated)
- MYL4 (myosin light chain 4)
- NDNF (neuron derived neurotrophic factor)
- NEIL1 (nei like DNA glycosylase 1)
- NGF (nerve growth factor)
- NID2 (nidogen 2)
- NQO1 (NAD(P)H quinone dehydrogenase 1)
- ODAD1 (outer dynein arm docking complex subunit 1)
- ODAD2 (outer dynein arm docking complex subunit 2)
- ODAD3 (outer dynein arm docking complex subunit 3)
- PIK3CA (phosphatidylinositol-4,5-bisphosphate 3-kinase catalytic subunit alpha)
- PINK1 (PTEN induced kinase 1)
- PKP1 (plakophilin 1)
- PLCB1 (phospholipase C beta 1)
- PLEKHA1 (pleckstrin homology domain containing A1)
- PROM1 (prominin 1)
- PTPN11 (protein tyrosine phosphatase non-receptor type 11)
- PTX3 (pentraxin 3)
- RAB3GAP1 (RAB3 GTPase activating protein catalytic subunit 1)
- RNF4 (ring finger protein 4)
- RRM1 (ribonucleotide reductase catalytic subunit M1)
- RUNX1 (RUNX family transcription factor 1)
- SHOX (SHOX homeobox)
- SLC38A2 (solute carrier family 38 member 2)
- SMARCB1 (SWI/SNF related BAF chromatin remodeling complex subunit B1)
- SPG19 (spastic paraplegia 19 (autosomal dominant))
- SQSTM1 (sequestosome 1)
- SRY (sex determining region Y)
- STK11 (serine/threonine kinase 11)
- SULT1E1 (sulfotransferase family 1E member 1)
- TARDBP (TAR DNA binding protein)
- TGFB1 (transforming growth factor beta 1)
- TIMM8A (translocase of inner mitochondrial membrane 8A)
- TIMP1 (TIMP metallopeptidase inhibitor 1)
- TLR4 (toll like receptor 4)
- TNNI3 (troponin I3, cardiac type)
- TP53 (tumor protein p53)
- TP73 (tumor protein p73)
- TPH1 (tryptophan hydroxylase 1)
- TRIM28 (tripartite motif containing 28)
- USO1 (USO1 vesicle transport factor)
- WFS1 (wolframin ER transmembrane glycoprotein)
- WNT5A (Wnt family member 5A)
- WRN (WRN RecQ like helicase)
- ZFHX3 (zinc finger homeobox 3)
